autosomal dominant Alport syndrome
Homo sapiens, GenCC gene-disease validity submissions

Identifier: MONDO:0007086

Genes (2):
- COL4A3 (collagen type IV alpha 3 chain): strong (autosomal dominant, Genomics England PanelApp); supportive (autosomal dominant, Orphanet) PMID:20301386
- COL4A4 (collagen type IV alpha 4 chain): supportive (autosomal dominant, Orphanet) PMID:9269635 PMID:11572889
